GO term: negative regulation of cytokinesis
Species: Bos taurus
Database: Gene Ontology annotations
Description: Any process that stops, prevents, or reduces the frequency, rate or extent of the division of the cytoplasm of a cell, and its separation into two daughter cells.
Identifier: GO:0032466
Synonyms: down regulation of cytokinesis; down-regulation of cytokinesis; downregulation of cytokinesis
Parent terms: is a negative regulation of cell cycle process; is a regulation of cytokinesis; is a negative regulation of cell division
Regulates: negatively regulates cytokinesis
Aspect: biological process
Evidence codes: IEA electronic annotation; IMP mutant phenotype; ISS sequence or structural similarity

Genes annotated directly (6):
- AURKB (aurora kinase B): involved in, IMP PMID:22422861; IMP PMID:24814515
- CHMP4C (charged multivesicular body protein 4C): involved in, IEA
- E2F7 (E2F transcription factor 7): involved in, ISS
- E2F8 (E2F transcription factor 8): involved in, ISS
- VPS4A (vacuolar protein sorting 4 homolog A): involved in, IEA
- ZFYVE19 (zinc finger FYVE-type containing 19): involved in, IEA
